Organism: Homo sapiens
Source: Alliance of Genome Resources disease annotations
Evidence codes: IAGP association of genotype and phenotype; IEP expression pattern

Associated genes (9):
- VEGFA (vascular endothelial growth factor A): marker, IEP PMID:20967863
- CXCL12 (C-X-C motif chemokine ligand 12): marker, IEP PMID:23259294
- ERCC6 (ERCC excision repair 6, chromatin remodeling factor): implicated, IAGP PMID:19444904
- CXCR4 (C-X-C motif chemokine receptor 4): marker, IEP PMID:23259294
- NOD2 (nucleotide binding oligomerization domain containing 2): implicated, IAGP PMID:20223031
- GSTM3 (glutathione S-transferase mu 3): implicated, IAGP PMID:10067818
- GSTM1 (glutathione S-transferase mu 1): implicated, IAGP PMID:19252926
- GPX1 (glutathione peroxidase 1): implicated, IAGP PMID:23516596
- ERCC5 (ERCC excision repair 5, endonuclease): implicated, IAGP PMID:19444904

Further genes annotated to more specific terms (28):
- ACKR3 (atypical chemokine receptor 3)
- ADA (adenosine deaminase)
- CAT (catalase)
- CDC73 (cell division cycle 73)
- CDKN1A (cyclin dependent kinase inhibitor 1A)
- CTTN (cortactin)
- EGFR (epidermal growth factor receptor)
- ERBB2 (erb-b2 receptor tyrosine kinase 2)
- ERBB3 (erb-b2 receptor tyrosine kinase 3)
- ERBB4 (erb-b2 receptor tyrosine kinase 4)
- FOXL2 (forkhead box L2)
- KMT2C (lysine methyltransferase 2C)
- MAP2K4 (mitogen-activated protein kinase kinase 4)
- MIR136 (microRNA 136)
- MIR31 (microRNA 31)
- MLH1 (mutL homolog 1)
- MMP2 (matrix metallopeptidase 2)
- MSH2 (mutS homolog 2)
- NAT2 (N-acetyltransferase 2)
- PLCG1 (phospholipase C gamma 1)
- PTGER2 (prostaglandin E receptor 2)
- RELA (RELA proto-oncogene, NF-kB subunit)
- SOCS1 (suppressor of cytokine signaling 1)
- TRAF6 (TNF receptor associated factor 6)
- UBR5 (ubiquitin protein ligase E3 component n-recognin 5)
- WRAP53 (WD repeat containing antisense to TP53)
- XDH (xanthine dehydrogenase)
- XRCC1 (X-ray repair cross complementing 1)

Disease: larynx cancer
A respiratory system cancer that is located in the larynx.
Identifier: DOID:2596
Synonyms: laryngeal cancer; laryngeal cancers; larynx cancers; malignant laryngeal neoplasm
Parent terms: is a respiratory system cancer; is a Laryngeal Neoplasms
Child terms with annotated genes: glottis cancer (1); laryngeal carcinoma (29)
